Compounds and their targets, Probes & Drugs
Organism: Homo sapiens

PTCA: CAMK2A (biochemical pActivity 6.12)
PD064858: CAMK2A (biochemical pActivity 6.13; cellular pActivity 6.1)
PD098600: CAMK2A (biochemical pActivity 8.4)
GW832467X: CAMK2B (inhibitor; biochemical pActivity 6.32)
JAK1/2 ligand 1: CAMK2D (biochemical pActivity 7.19)
CaMKIIδ-IN-1: CAMK2D (biochemical pActivity 7.92; cellular pActivity 6.96)
PMID18337095C27: CAMK2D (inhibitor; biochemical pActivity 8.0)
PMID18334293C15b: CAMK2D (inhibitor; biochemical pActivity 8.05; cellular pActivity 6.5)
RO4607009-000: CAMK4 (inhibitor; biochemical pActivity 5.65); CDC42BPG (inhibitor; biochemical pActivity 6.15)
CaMKK2-IN-1: CAMKK1 (biochemical pActivity 7.58); CAMKK2 (cellular pActivity 7.46)
PD242524: CAMKK2 (biochemical pActivity 6.4)
PD004659: CAMKK2 (biochemical pActivity 6.7); SGK1 (biochemical pActivity 7.4; cellular pActivity 5.89); AXL (cellular pActivity 6.74)
PD219051: CAMKK2 (biochemical pActivity 8.2; cellular pActivity 6.3)
PD216522: CAMKK2 (cellular pActivity 5.35)
PD216514: CAMKK2 (cellular pActivity 5.7)
PD216518: CAMKK2 (cellular pActivity 6.21)
PD216520: CAMKK2 (cellular pActivity 6.28)
PD216516: CAMKK2 (cellular pActivity 6.29)
SGC-CAMKK2-1: CAMKK2 (inhibitor; biochemical pActivity 7.52; cellular pActivity 5.8); CAMKK1 (inhibitor)
Epoxysuccinate derivative 6: CAPN1 (biochemical pActivity 5.6)
PD180781: CAPN1 (biochemical pActivity 5.85)
Aureusimine B: CAPN1 (biochemical pActivity 5.92)
PD 151746: CAPN1 (biochemical pActivity 6.58); CAPN2 (biochemical pActivity 5.27)
PD 150606: CAPN1 (biochemical pActivity 6.68); CAPN2 (biochemical pActivity 6.43)
AK-295: CAPN1 (biochemical pActivity 6.82); CAPN2 (biochemical pActivity 7.39); CTSB (biochemical pActivity 5.16)
ABT-957: CAPN1 (biochemical pActivity 6.89)
PD127852: CAPN1 (biochemical pActivity 6.92)
Epoxysuccinate derivative 2: CAPN1 (biochemical pActivity 7.0)
Epoxysuccinate derivative 7: CAPN1 (biochemical pActivity 7.0)
PD129774: CAPN1 (biochemical pActivity 7.07); CAPN2 (biochemical pActivity 6.72)
GSI-XII: CAPN1 (biochemical pActivity 7.39)
A-953227 hydrochloride: CAPN1 (biochemical pActivity 7.47)
Calpain Inhibitor II: CAPN1 (biochemical pActivity 7.64); CAPN9 (biochemical pActivity 5.48); REP (inhibitor; covalent; biochemical pActivity 5.54; cellular pActivity 6.01)
mercaptoacrylate inhibitor of calpain 1: CAPN1 (biochemical pActivity 7.96)
PD140351: CAPN1 (covalent)
PD140357: CAPN1 (covalent)
PD140361: CAPN1 (covalent)
PD140365: CAPN1 (covalent)
PD140367: CAPN1 (covalent)
PD140398: CAPN1 (covalent)
